# elimusertib

Organism: Homo sapiens
Source: Probes & Drugs

Targets (11):
- ATM (ATM serine/threonine kinase): cellular pActivity 5.85
- ATR (ATR checkpoint kinase): inhibitor; biochemical pActivity 8.15; cellular pActivity 8.05; drug target
- ATRIP (ATR interacting protein): biochemical pActivity 8.14; cellular pActivity 8.15
- CYP2C8 (cytochrome P450 family 2 subfamily C member 8): biochemical pActivity 5.01
- CYP2C9 (cytochrome P450 family 2 subfamily C member 9): biochemical pActivity 4.96
- CYP3A4 (cytochrome P450 family 3 subfamily A member 4): biochemical pActivity 5.16
- GAK (cyclin G associated kinase): biochemical pActivity 6.24
- MTOR (mechanistic target of rapamycin kinase): biochemical pActivity 7.62
- PIK3CB (phosphatidylinositol-4,5-bisphosphate 3-kinase catalytic subunit beta): biochemical pActivity 5.49
- PRKDC (protein kinase, DNA-activated, catalytic subunit): biochemical pActivity 6.48
- RIOK2 (RIO kinase 2): biochemical pActivity 6.18
